# Scn8a

Organism: Mus musculus
Source: miEAA, miRTarBase mature

microRNAs (12):
- mmu-let-7b-5p
- mmu-miR-129-1-3p
- mmu-miR-129-2-3p
- mmu-miR-149-5p
- mmu-miR-15a-5p
- mmu-miR-17-5p
- mmu-miR-223-3p
- mmu-miR-297a-5p
- mmu-miR-30e-5p
- mmu-miR-425-5p
- mmu-miR-451a
- mmu-miR-9-5p
